Organism: Homo sapiens
Source: Harmonizome dataset DISEASES Curated Gene-Disease Association Evidence Scores 2025
Set type: disease
Association: gene-disease associations by integrating evidence from manual literature curation
Measurement: association by literature curation

Genes (120):
HCN4, ANKRD1, CAP2, VEZF1, CACNA1C, TTN, DSG2, KCNJ2, KCNJ5, MYBPC3, TNNT2, PKP2, TNNI3, SCO2, FKTN, RAF1, PRDM16, TSFM, GTPBP3, KLHL24, DTNA, KCNE2, KCNE1, TPM1, KIF20A,
RPL3L, SCN5A, TGFB3, FLII, SLC6A6, NEXN, CSRP3, MYPN, TMEM43, SLC25A4, MYZAP, NDUFB11, SCN4B, KCNQ1, PLN, TNNC1, LDB3, MYH6, MYH7, LAMA4, GATA4, MYO6, ABCC9, CRYAB, GJA5,
AKAP9, TBX20, PRKAG2, RRAGD, RRAGC, AGK, MIB1, FKRP, TBX5, GET3, VCL, OPA1, ZFPM2, TNNI3K, KRAS, DNAJC19, ACTC1, SNTA1, CTNNA3, DMD, ALPK3, LMNA, NPPA, ACADVL, LMOD2,
DSC2, DSP, CALM2, CALM3, CALM1, FHOD3, PPP1R13L, ACTN2, MYLK2, TCAP, EMD, GATAD1, RBM20, CALR3, CAV3, DES, MTO1, PSEN2, PSEN1, CORIN, EYA4, GRM7, SGCD, AARS2, ANK2,
RYR2, MYL2, MYL3, MAP2K2, MYOZ2, FLNC, BRAF, FNIP1, BAG3, BAG5, TMPO, PPCS, CDH2, JPH2, SHMT2, JUP, RNF220, KCNH2, SDHA, MAP2K1

Set: Cardiomyopathy
A group of diseases in which the dominant feature is the involvement of the CARDIAC MUSCLE itself. Cardiomyopathies are classified according to their predominant pathophysiological features (DILATED CARDIOMYOPATHY; HYPERTROPHIC CARDIOMYOPATHY; RESTRICTIVE CARDIOMYOPATHY) or their etiological/pathological factors (CARDIOMYOPATHY, ALCOHOLIC; ENDOCARDIAL FIBROELASTOSIS).. A disease of the heart muscle or myocardium proper. Cardiomyopathies may be classified as either primary or secondary, on the basis of etiology, or on the pathophysiology of the lesion: hypertrophic, dilated, or restrictive. (Experimental Factor Ontology, EFO_0000318)
